Relations of Saccharomyces cerevisiae TRL1 in curated interaction databases, through Pathway Commons

TRL1 interacts with CCR4 (BioGRID) [PMID 29158339]; CCT8 (IntAct) [PMID 19536198]; SSA1 (IntAct) [PMID 19536198].